Organism: Homo sapiens
Source: Enrichr library DSigDB
Set type: genes related to a drug: targets, kinase assay hits, perturbation signatures and literature links
Resource: http://tanlab.ucdenver.edu/DSigDB/DSigDBv1.0/

Genes (25):
- AHR (aryl hydrocarbon receptor)
- ALDH1A1 (aldehyde dehydrogenase 1 family member A1)
- APAF1 (apoptotic peptidase activating factor 1)
- CYP1A2 (cytochrome P450 family 1 subfamily A member 2)
- CYP3A4 (cytochrome P450 family 3 subfamily A member 4)
- GSTO1 (glutathione S-transferase omega 1)
- HIF1A (hypoxia inducible factor 1 subunit alpha)
- IL1B (interleukin 1 beta)
- MAPK8 (mitogen-activated protein kinase 8)
- MBD2 (methyl-CpG binding domain protein 2)
- NGF (nerve growth factor)
- NOS3 (nitric oxide synthase 3)
- PADI4 (peptidyl arginine deiminase 4)
- PLCG1 (phospholipase C gamma 1)
- PPARG (peroxisome proliferator activated receptor gamma)
- PSIP1 (PC4 and SRSF1 interacting protein 1)
- ROCK2 (Rho associated coiled-coil containing protein kinase 2)
- SAE1 (SUMO1 activating enzyme subunit 1)
- SENP8 (SUMO peptidase family member, NEDD8 specific)
- TDP2 (tyrosyl-DNA phosphodiesterase 2)
- UBA2 (ubiquitin like modifier activating enzyme 2)
- UBE2I (ubiquitin conjugating enzyme E2 I)
- VCP (valosin containing protein)
- VDR (vitamin D receptor)
- VEGFA (vascular endothelial growth factor A)

Gene list: edaravone CTD 00000227
